Organism: Homo sapiens
Source: Enrichr library BioPlex 2017
Set type: proteins that physically interact with the named protein or belong to its complex
Resource: http://bioplex.hms.harvard.edu/

Genes (20):
- CALML3 (calmodulin like 3)
- CD207 (CD207 molecule)
- EVPL (envoplakin)
- IGHG1 (immunoglobulin heavy constant gamma 1 (G1m marker))
- IGHG2 (immunoglobulin heavy constant gamma 2 (G2m marker))
- IGLL5 (immunoglobulin lambda like polypeptide 5)
- IVL (involucrin)
- KLK10 (kallikrein related peptidase 10)
- PPL (periplakin)
- S100A7A (S100 calcium binding protein A7A)
- S100A9 (S100 calcium binding protein A9)
- SBSN (suprabasin)
- SCGB1D1 (secretoglobin family 1D member 1)
- SCGB2A1 (secretoglobin family 2A member 1)
- SERPINB3 (serpin family B member 3)
- SERPINB4 (serpin family B member 4)
- SNX11 (sorting nexin 11)
- TMEM51 (transmembrane protein 51)
- TRIM29 (tripartite motif containing 29)
- TYMP (thymidine phosphorylase)

Gene list: SUSD3
